Gene set: DNA replication
Organism: Drosophila melanogaster
Source: FlyEnrichr library KEGG 2019
Set type: genes taking part in a curated pathway

Genes (35):
- CG11164 (uncharacterized protein)
- CG13690 (uncharacterized protein)
- CG30105 (uncharacterized protein)
- CG8142 (uncharacterized protein)
- Chrac-14 (Chromatin accessibility complex 14kD protein)
- Dna2 (DNA replication helicase/nuclease 2)
- DNAlig1 (DNA ligase 1)
- dpa (disc proliferation abnormal)
- Fen1 (Flap endonuclease 1)
- Gnf1 (Germ line transcription factor 1)
- Mcm2 (Minichromosome maintenance 2)
- Mcm3 (Minichromosome maintenance 3)
- Mcm5 (Minichromosome maintenance 5)
- Mcm6 (Minichromosome maintenance 6)
- Mcm7 (Minichromosome maintenance 7)
- mtSSB (mitochondrial single stranded DNA-binding protein)
- PCNA (Proliferating cell nuclear antigen)
- PCNA2 (Proliferating cell nuclear antigen 2)
- PolA1 (DNA polymerase alpha subunit 1)
- PolA2 (DNA polymerase alpha subunit 2)
- PolD1 (DNA polymerase delta subunit 1)
- PolD2 (DNA polymerase delta subunit 2)
- PolD3 (DNA polymerase delta subunit 3)
- PolE1 (DNA polymerase epsilon subunit 1)
- PolE2 (DNA polymerase epsilon subunit 2)
- PolE4 (DNA polymerase epsilon subunit 4)
- Prim1 (DNA primase subunit 1)
- Prim2 (DNA primase subunit 2)
- RfC3 (Replication factor C subunit 3)
- RfC38 (Replication factor C 38kD subunit)
- RfC4 (Replication factor C subunit 4)
- rnh1 (ribonuclease H1)
- RPA1 (Replication protein A1)
- RPA2 (Replication protein A2)
- RPA3 (Replication protein A3)
